Organism: Homo sapiens
Source: Harmonizome dataset DISEASES Text-mining Gene-Disease Association Evidence Scores
Set type: disease
Association: gene-disease associations from automated text-mining of biomedical literature
Measurement: association by text-mining

Genes (26):
L2HGDH, D2HGDH, IDH2, IDH1, SLC25A1, PIPOX, GLS2, GCDH, ATP5PO, PC, MDH2, PHGDH, ALDH5A1, GZMM, GPX5, GPX4, GPX1, GAN, GSS, CARS1, GRIN2A, MDH1, SOD2, LAMA2, GRIN2B,
CAT

Gene list: 2-hydroxyglutaric aciduria
An amino acid metabolic disorder that is an autosomal recessive neurometabolic disorder characterized by the significant elevation of urinary levels of hydroxyglutaric acid causing progressive brain damage. (Human Disease Ontology, DOID_0050573)
